Organism: Homo sapiens
Source: Harmonizome dataset NURSA Protein Complexes
Set type: protein complex
Association: protein-protein complex associations by identification of protein in complex recovered using IP-MS
Measurement: protein complex by immuno-precipitation followed by mass spectrometry

Genes (63):
- ACTC1 (actin alpha cardiac muscle 1)
- ACTG1 (actin gamma 1)
- ACTG2 (actin gamma 2, smooth muscle)
- CCT2 (chaperonin containing TCP1 subunit 2)
- CCT3 (chaperonin containing TCP1 subunit 3)
- CCT8 (chaperonin containing TCP1 subunit 8)
- CSE1L (chromosome segregation 1 like)
- DCD (dermcidin)
- DDB1 (damage specific DNA binding protein 1)
- DYNC1H1 (dynein cytoplasmic 1 heavy chain 1)
- DZIP3 (DAZ interacting zinc finger protein 3)
- EEF1A1 (eukaryotic translation elongation factor 1 alpha 1)
- EEF1A2 (eukaryotic translation elongation factor 1 alpha 2)
- EEF1G (eukaryotic translation elongation factor 1 gamma)
- EIF4A2 (eukaryotic translation initiation factor 4A2)
- EPRS1 (glutamyl-prolyl-tRNA synthetase 1)
- FASN (fatty acid synthase)
- GTF2I (general transcription factor IIi)
- HNRNPK (heterogeneous nuclear ribonucleoprotein K)
- HSP90AA1 (heat shock protein 90 alpha family class A member 1)
- HSP90AB1 (heat shock protein 90 alpha family class B member 1)
- HSPA1B (heat shock protein family A (Hsp70) member 1B)
- HSPA2 (heat shock protein family A (Hsp70) member 2)
- HSPA5 (heat shock protein family A (Hsp70) member 5)
- HSPA6 (heat shock protein family A (Hsp70) member 6)
- HSPA8 (heat shock protein family A (Hsp70) member 8)
- HSPB1 (heat shock protein family B (small) member 1)
- IQGAP1 (IQ motif containing GTPase activating protein 1)
- LDHA (lactate dehydrogenase A)
- LMNA (lamin A/C)
- MAD1L1 (mitotic arrest deficient 1 like 1)
- NDRG1 (N-myc downstream regulated 1)
- NES (nestin)
- NFKB1 (nuclear factor kappa B subunit 1)
- NFKB2 (nuclear factor kappa B subunit 2)
- NFKBIA (NFKB inhibitor alpha)
- NFKBIB (NFKB inhibitor beta)
- NFKBIE (NFKB inhibitor epsilon)
- NIBAN2 (niban apoptosis regulator 2)
- NUDC (nuclear distribution C, dynein complex regulator)
- PCBP1 (poly(rC) binding protein 1)
- PCBP2 (poly(rC) binding protein 2)
- PCBP3 (poly(rC) binding protein 3)
- PCMT1 (protein-L-isoaspartate (D-aspartate) O-methyltransferase)
- PCMTD1 (protein-L-isoaspartate (D-aspartate) O-methyltransferase domain containing 1)
- PHGDH (phosphoglycerate dehydrogenase)
- PPIA (peptidylprolyl isomerase A)
- PRDX1 (peroxiredoxin 1)
- RAB5B (RAB5B, member RAS oncogene family)
- RBBP4 (RB binding protein 4, chromatin remodeling factor)
- REL (REL proto-oncogene, NF-kB subunit)
- RELA (RELA proto-oncogene, NF-kB subunit)
- RUVBL2 (RuvB like AAA ATPase 2)
- TAF1 (TATA-box binding protein associated factor 1)
- TOP2A (DNA topoisomerase II alpha)
- TUBA1C (tubulin alpha 1c)
- TUBA3E (tubulin alpha 3e)
- TUBB (tubulin beta class I)
- TUBB2A (tubulin beta 2A class IIa)
- TUBB4B (tubulin beta 4B class IVb)
- TUBB6 (tubulin beta 6 class V)
- USF3 (upstream transcription factor family member 3)
- VIM (vimentin)

Gene set: BL7055 (REL)
